PMC7397849-supp Gad.338681.120 Supplemental Table S3.xlsx-S3M Peaks YAP1MAMLD1 TEAD4-Unnamed 11 TEAD4
Homo sapiens, Enrichr library Rummagene transcription factors

Study: PMC7397849
Set type: gene sets mined from supplementary tables of open-access papers
Resource: https://rummagene.com/

Genes (1706):
AAMDC, ABCC1, ABCC12, ABCC3, ABCC4, ABHD12, ABHD2, ABHD4, ABHD5, ABI3BP, ABL2, ABLIM1, ABR, ABTB2, ACAA2, ACHE, ACKR3, ACP7, ACTBL2, ACTN1, ACTN2, ACTN4, ACTR1A, ACVR2A, ADAM10,
ADAM12, ADAMTS14, ADAMTS15, ADAMTS18, ADAMTS3, ADAMTS6, ADAMTS8, ADAMTSL1, ADAMTSL3, ADAMTSL4, ADCY2, ADCYAP1, ADGRG6, ADORA2A, ADRA1B, ADRA1D, ADRB2, ADTRP, AFAP1, AFF2, AGAP1, AGBL4, AGK, AGPAT4, AGTPBP1,
AHNAK, AHR, AJUBA, AKAP12, AKAP13, AKAP5, AKIP1, AKT3, ALCAM, ALDH3B1, ALDH8A1, ALG10, ALG10B, ALOX5AP, ALPK2, AMIGO2, AMOTL1, AMOTL2, ANAPC1, ANGPT2, ANK1, ANK3, ANKFY1, ANKRD1, ANKRD10,
ANKRD13A, ANKRD28, ANKRD33B, ANKRD46, ANKRD55, ANO10, ANO2, ANO4, ANXA2, ANXA2P2, ANXA3, ANXA5, ANXA8, ANXA8L1, AOPEP, AP3M2, AP3S2, AP4S1, APCS, APEH, APH1B, APLN, ARB2A, ARF3, ARFGAP3,
ARHGAP12, ARHGAP17, ARHGAP23, ARHGAP24, ARHGAP29, ARHGAP31, ARHGEF26, ARHGEF28, ARHGEF3, ARID1A, ARID1B, ARID3A, ARID3B, ARID5B, ARL4A, ARL4C, ARMC3, ARNT2, ARPC5, ARSI, ARTN, ASAP1, ASAP2, ASB1, ASB5,
ASMT, ATF1, ATF3, ATL2, ATOH8, ATOX1, ATP10D, ATP11A, ATP1A2, ATP23, ATP2B4, ATP5MC1, ATP8B1, ATP9B, ATXN1, ATXN10, ATXN7L1, AUTS2, AXL, AZIN1, AZIN2, B3GNT7, B4GALT1, BAG3, BAHCC1,
BAIAP2, BAK1, BANP, BATF3, BBS10, BCAP29, BCAR3, BCAS1, BCAT1, BCKDHB, BCL10, BCL2L1, BCL2L14, BCL9L, BCR, BEST2, BET1, BICRA, BIRC2, BIRC3, BLK, BMAL1, BMAL2, BMP1, BMP2,
BMP7, BMPR1B, BNC1, BNC2, BRINP1, BSDC1, BST1, BTBD10, BTBD9, BTC, BUB1B, BUB3, BYSL, C1D, C2CD3, CA11, CABLES1, CACHD1, CACNG4, CADM1, CADM4, CALM2, CALML3, CAMK1D, CAMK2D,
CAMK2G, CAMTA1, CAPN12, CAPN13, CAPN2, CARD10, CARTPT, CASQ1, CASQ2, CAV1, CAV2, CAVIN1, CAVIN2, CAVIN4, CBLB, CBLC, CBR4, CBX5, CBX7, CC2D2A, CCBE1, CCDC12, CCDC200, CCDC34, CCDC7,
CCDC71L, CCDC80, CCDC81, CCDC85C, CCDC97, CCDC9B, CCN1, CCN2, CCN5, CCND1, CCNK, CCNY, CCR3, CCSER2, CD28, CD2AP, CD36, CD44, CD59, CD70, CD9, CDA, CDC27, CDC42EP3, CDC50A,
CDC6, CDCP1, CDH1, CDH13, CDH17, CDH2, CDH20, CDH4, CDH5, CDIN1, CDK15, CDK6, CDKN3, CDV3, CEACAM1, CEACAM21, CEACAM5, CEACAM6, CEACAM7, CEMIP2, CENPC, CEP112, CEP295NL, CEP57, CEP63,
CEP68, CFAP20DC, CFAP95, CGN, CHCHD3, CHCHD6, CHD6, CHD8, CHN1, CHN2, CHRNA1, CHRNB3, CHST11, CHST3, CIITA, CIRBP, CITED2, CLCF1, CLCN3, CLDN1, CLDN23, CLEC3B, CLIC5, CLIP2, CLSTN1,
CLXN, CMIP, CNKSR3, CNN3, COBL, COG3, COL11A1, COL18A1, COL4A2, COL5A3, COL6A3, COL9A1, COLGALT2, COMTD1, COPB1, COPS8, COQ2, CORO1C, COTL1, COX11, COX7A1, CPA1, CPA4, CPA5, CPED1,
CPM, CPNE7, CPOX, CPVL, CRADD, CREB1, CREB5, CREBBP, CRH, CRHBP, CRIM1, CRIPT, CRISPLD2, CRNN, CRPPA, CRYBG2, CRYZL1, CSF2, CSMD2, CSNK1G3, CSRNP1, CTAG1A, CTAG1B, CTAGE1, CTAGE15,
CTAGE4, CTAGE6, CTAGE8, CTAGE9, CTDP1, CTDSPL2, CTIF, CTLA4, CTSL, CTSO, CTSV, CTTNBP2NL, CUBN, CUEDC1, CUL4B, CWH43, CXCL1, CXCL13, CXCL2, CXCL3, CXCL5, CXCL6, CYP24A1, CYP2B6, CYREN,
CYSLTR2, CYTH2, CYTH3, DAAM1, DAB1, DACH1, DACT1, DAG1, DAGLA, DAGLB, DAP, DAPK3, DCAF5, DCAF8, DCBLD1, DCBLD2, DCLK3, DCP2, DCT, DCTD, DCUN1D4, DDAH1, DDX47, DDX5, DEK,
DENND2A, DENND2B, DENND3, DENND5B, DGKD, DHX15, DHX8, DIAPH3, DIO2, DKK1, DKK3, DLG1, DLG5, DLX2, DMXL1, DNAH5, DNAH7, DNAJB12, DNAJB6, DNAJC1, DNM3, DOCK2, DOCK5, DOT1L, DPF1,
DPF3, DPH6, DPH7, DPYSL2, DRC9, DRD2, DST, DTWD1, DTX2, DUSP1, DUSP14, DUSP5, DYNC1H1, DYNLT4, EBNA1BP2, ECT2, EDIL3, EDN1, EDN2, EED, EEF2K, EEF2KMT, EFCAB11, EFCAB3, EFHC1,
EFNA5, EGFR, EGLN3, EGR3, EHD4, EIF2AK1, ELAPOR1, ELAVL1, ELF3, ELFN2, ELL, ELN, EMB, EML1, EMP1, EN1, ENAH, ENC1, ENTPD4, ENTPD7, EPAS1, EPB41L5, EPCAM, EPDR1, EPG5,
EPHA2, EPHA3, EPHA5, EPN2, EPS15L1, ERBIN, ERCC1, ERGIC1, ERI3, ETAA1, ETS1, ETV1, EVI2A, EXOC3L4, EXOC6, EXT1, F2R, F2RL1, F3, FABP6, FAHD2A, FAHD2B, FAM120B, FAM13C, FAM180A,
FAM184B, FAM20C, FAM3C, FAM50B, FAM86B1, FAM86B2, FANK1, FASLG, FAT1, FAT3, FAT4, FBLN1, FBXO32, FBXW7, FEM1C, FERD3L, FEZ2, FGD2, FGF1, FGF13, FGF14, FGF2, FGFR3, FGGY, FHAD1,
FHDC1, FHIP2A, FHL1, FHL2, FHOD3, FIBCD1, FIGN, FILIP1, FJX1, FLNA, FLNB, FLRT1, FMN1, FNIP2, FOLR2, FOLR3, FOSB, FOSL1, FOSL2, FOXC1, FOXD4, FOXD4L1, FOXD4L3, FOXD4L4, FOXD4L5,
FOXD4L6, FOXE1, FOXI1, FOXL1, FOXN2, FOXN3, FRG1, FRMD3, FRMD4A, FRMD5, FRMD6, FRYL, FSCN1, FSHR, FST, FSTL5, FTO, FTSJ1, FUT8, FZD2, GAB2, GAB4, GABRG3, GADD45A, GADD45B,
GADL1, GALNT10, GALNT15, GALNT17, GALNT2, GALNT5, GALNT6, GALNT7, GAP43, GARIN1B, GATA3, GCNT1, GCOM1, GDNF, GGH, GIPC1, GIT2, GJB4, GLIPR2, GLIS3, GLOD5, GLRA1, GLRB, GLS, GLYAT,
GNA12, GNA14, GNAI1, GNG12, GOLGA4, GOLIM4, GOPC, GPAT3, GPD2, GPN1, GPR37L1, GPR39, GPR45, GPR87, GRB14, GREB1L, GREM1, GRHL3, GRIA1, GRIK2, GRIP1, GRIP2, GRK3, GRPR, GSDMC,
GSE1, GSG1, GSK3A, GSS, GTF3C4, H1-2, H2AC4, H2AC8, HAO1, HAS2, HCAR2, HCAR3, HCN2, HDAC2, HDAC9, HDGF, HECTD1, HECW2, HEG1, HERC3, HEXB, HEXIM2, HHAT, HIPK2, HIVEP2,
HIVEP3, HLA-DRB1, HLA-DRB3, HLA-DRB4, HLA-DRB5, HMCN1, HMGA2, HNMT, HNRNPL, HOATZ, HORMAD2, HOXB1, HS1BP3, HS3ST2, HS3ST3A1, HSBP1, HSF2BP, HSPG2, HTR1D, HTR2A, HYI, IBTK, ICE1, IFFO2, IFIT1,
IFIT1B, IFIT3, IFNG, IGF1R, IGFBP1, IGFBP3, IGFBP4, IGFL2, IGFL3, IGFL4, IGSF23, IGSF3, IKBKB, IL12A, IL18, IL21, IL6R, ILDR2, INPP4B, INPP5A, INSIG1, INSIG2, IQCH, IQCJ-SCHIP1, IQGAP2,
IRF1, IRS2, IRX1, IRX3, ISCA2, ITGA3, ITGB1, ITGB2, ITGB3, ITGB5, ITGB6, ITGB8, ITGBL1, ITPKB, ITSN1, IWS1, JADE1, JAK1, JARID2, JCAD, JPH2, KATNAL1, KAZN, KCMF1, KCNA4,
KCNE4, KCNH1, KCNIP1, KCNIP3, KCNJ16, KCNMA1, KCNQ5, KCNU1, KCTD1, KCTD4, KDM4C, KHDRBS2, KIAA1549L, KIAA1755, KIF13A, KIF13B, KLF12, KLF2, KLF5, KLF6, KLF7, KLHL38, KLHL5, KMT2C, KMT5C,
KRT18, KRT7, KRT78, KRT8, KRT80, KRT86, KSR1, LACTB, LAMA3, LAMA5, LAMB1, LAMB2, LAMP1, LAPTM4A, LARP1B, LATS2, LAYN, LDLR, LDLRAD3, LEMD2, LEPR, LGALSL, LHCGR, LHFPL1, LHFPL2,
LHFPL6, LHX8, LIF, LIMA1, LIMCH1, LIMD1, LIMS1, LIPA, LIPC, LLPH, LMNA, LMNTD1, LMO7, LMOD2, LMTK3, LOXL4, LPCAT2, LPP, LRATD2, LRBA, LRIG2, LRMDA, LRRC17, LRRC4C, LRRC8D,
LRRFIP2, LRSAM1, LRTM1, LSM3, LSM6, LTBP2, LUM, LURAP1L, LY6K, LYPD6, LYPD6B, LYPLAL1, LYRM1, LYSMD1, LYST, LYZL1, LYZL2, MACC1, MACF1, MAD1L1, MAD2L1, MAEA, MAFK, MAGEB1, MAGEB2,
MAGEB4, MAGEB6, MAGEB6B, MALT1, MAMDC2, MAP2, MAP2K6, MAP3K1, MAP3K14, MAP3K7, MAP3K9, MAP4K4, MAP4K5, MAPK8, MAPK9, MAPKAP1, MARCKS, MAST2, MATCAP2, MATN2, MB, MB21D2, MBL2, MBNL2, MBOAT7,
MBP, MBTPS2, MCAM, MCUR1, ME3, MED15, MED30, MEF2C, MEGF10, MEMO1, MESD, MESP2, METTL15, METTL15P1, METTL27, MFHAS1, MFSD2B, MGLL, MIA2, MICAL2, MICAL3, MICALL1, MIDEAS, MIMS1, MINDY4,
MISP, MKLN1, MLH1, MLPH, MMADHC, MMP20, MN1, MOCS3, MOGAT1, MOK, MOSMO, MPRIP, MROH5, MRPL33, MRPL36, MRPS22, MRPS23, MRPS25, MRPS27, MRTFA, MSI2, MSL2, MSRB3, MT1X, MT2A,
MTBP, MTCL1, MTHFD1L, MTHFD2L, MTMR1, MTMR2, MTRR, MTSS2, MTURN, MYH9, MYL12A, MYL12B, MYL2, MYLK, MYO16, MYO1E, MYO3A, MYOF, MYOM3, MYPN, MYRF, MYZAP, NAA20, NABP1, NAV3,
NBN, NCAM1, NCOA3, NCOA7, NCOR2, NDFIP1, NDFIP2, NDST1, NDUFA11, NDUFA12, NDUFV2, NEDD1, NEDD4, NEDD4L, NEDD9, NEK6, NENF, NEURL1, NF1, NF2, NFATC2, NFIA, NFIB, NFIX, NFKB1,
NGF, NIBAN2, NKIRAS1, NKX2-6, NKX6-2, NKX6-3, NMBR, NME7, NMNAT2, NMT2, NNMT, NOCT, NOG, NOTCH2, NPC2, NPL, NR3C1, NRCAM, NRDC, NREP, NRG3, NRIP1, NRL, NRP1, NRP2,
NRXN3, NSMAF, NT5C1B, NT5C1B-RDH14, NT5DC3, NT5E, NTM, NTN4, NTRK2, NUAK1, NUAK2, NUDT1, NXN, NYAP1, ODAD3, OR4A47, OR4A4P, OR8D1, ORMDL3, OSBP2, OSBPL3, OSBPL9, OSMR, OSTF1, P2RX4,
P2RX7, P2RY6, PADI1, PADI2, PALM2AKAP2, PANK1, PAPLN, PARD3, PARD3B, PARP2, PATJ, PAX8, PBRM1, PC, PCDH10, PCDH18, PCID2, PCLO, PCNX1, PCSK5, PCTP, PDCD1LG2, PDE1C, PDE3A, PDE4DIP,
PDE6A, PDE7A, PDE7B, PDE8A, PDE9A, PDGFB, PDGFC, PDLIM1, PDLIM2, PDLIM4, PEAK1, PEPD, PEX14, PEX26, PFDN1, PFKP, PGRMC2, PHACTR1, PHAF1, PHF10, PHF12, PHF20, PHLDA3, PHLDB2, PHYHD1,
PICALM, PIK3CG, PIM1, PINK1, PIP4K2A, PITPNC1, PITPNM2, PITRM1, PLAC1, PLAU, PLAUR, PLCB4, PLD1, PLD5, PLEC, PLEKHA1, PLEKHA2, PLEKHA5, PLEKHA7, PLEKHG1, PLEKHG2, PLEKHG5, PLEKHG6, PLK2, PLS1,
PLXNA2, PLXNA4, PMAIP1, PMEPA1, PMFBP1, PNMA2, PNPLA3, PODXL, POLR2M, PON1, POPDC3, PORCN, POSTN, POU3F2, POU5F1, POU5F1B, PPARGC1A, PPFIA2, PPL, PPP1R12A, PPP1R13L, PPP2R2B, PPP4R1, PPP6R3, PRAG1,
PRDM1, PRDM11, PRDX5, PRDX6, PREP, PREX1, PRF1, PRICKLE1, PRICKLE2, PRKAB2, PRKAG2, PRKCE, PRKCH, PRKRIP1, PRMT8, PRNP, PROP1, PROS1, PRR16, PRR5L, PRSS23, PRUNE2, PSAP, PSCA, PSD3,
PSG1, PSG3, PSG4, PSG6, PSG7, PSG8, PSG9, PSMB2, PSMG1, PTBP2, PTCD2, PTCH1, PTCHD4, PTDSS1, PTGES3, PTGR2, PTHLH, PTK2, PTPN1, PTPN11, PTPN14, PTPRC, PTPRG, PTPRR, PTPRS,
PTTG1IP, PWWP2A, PXDC1, PXN, RAB10, RAB11FIP1, RAB30, RAB3IP, RAD18, RAD51B, RAI14, RALY, RANBP3L, RANBP9, RANGAP1, RAP1B, RAP1BL, RAPGEF1, RAPGEF2, RAPGEF3, RAPGEF4, RARS1, RASA3, RASAL2, RASL12,
RASSF10, RASSF6, RASSF8, RBFOX2, RBM19, RBMS3, RBPJ, RCN1, RERE, RFK, RFLNA, RFPL4B, RFT1, RFX8, RFXAP, RGMB, RGS12, RGS4, RHOBTB1, RHOBTB3, RHOJ, RIC1, RIMS2, RIN1, RIOK3,
RIPOR3, RLN1, RLN2, RMI2, RMND5A, RMP64, RNASEH1, RND3, RNF144A, RNF145, RNF181, RNF187, RNF19B, RNF24, RNF43, ROBO1, ROR1, RORA, RORB, ROS1, RPE, RPE65, RPEL1, RPL22L1, RPRD1B,
RPS14, RPS29, RPS6KA3, RPTN, RPTOR, RRAD, RRAS, RRAS2, RRM2B, RTKN2, RTL6, RUBCN, RUMY1, RUMY2, RUMY3, RUMY4, RUNX1, RUNX2, RUSC2, RYBP, RYR2, RYR3, S100A10, S100A11, S100G,
S100Z, SAMD4A, SATB2, SBF2, SBSPON, SCGB1A1, SCHIP1, SCIN, SCNN1B, SDC2, SDC4, SDK1, SEC14L1, SEC14L5, SEC22B, SEL1L3, SEMA3A, SEMA3C, SEMA3D, SEMA4F, SEMA5A, SEMA5B, SEMA7A, SERINC2, SERP2,
SERPINE1, SERTAD4, SFRP1, SFXN5, SGK1, SGMS2, SGO1, SGSM2, SH3BP4, SH3BP5L, SH3GL1, SH3RF1, SH3RF2, SH3TC2, SHB, SHCBP1L, SHISA9, SHOC1, SHROOM3, SIAH3, SIM1, SIN3A, SIPA1L2, SIPA1L3, SKA2,
SKAP1, SLA, SLC12A2, SLC16A12, SLC16A2, SLC16A7, SLC17A5, SLC1A3, SLC1A4, SLC1A7, SLC20A2, SLC24A2, SLC25A18, SLC25A25, SLC25A26, SLC25A45, SLC25A51, SLC25A52, SLC28A1, SLC2A14, SLC2A3, SLC2A8, SLC35D4, SLC35F1, SLC35F2,
SLC35F6, SLC38A4, SLC44A3, SLC45A1, SLC6A20, SLC7A14, SLC7A5, SLC8A1, SLCO2A1, SLFN12, SLFN12L, SLIT3, SLX4IP, SMAD2, SMAD3, SMAD6, SMAD7, SMNDC1, SMOC2, SMS, SMU1, SMURF2, SMYD3, SNAI1, SNAPC5,
SNTB1, SNTN, SNU13, SNX18, SNX19, SNX25, SOCS3, SOCS6, SORBS2, SORBS3, SOST, SOWAHC, SOX2, SOX9, SPAAR, SPAG9, SPATA13, SPATA31D1, SPCS3, SPEN, SPG7, SPIDR, SPIN4, SPNS2, SPP2,
SPRY1, SPRY2, SPRY4, SPTAN1, SPTBN1, SPTBN5, SPTLC3, SRFBP1, SRGAP1, SRGAP2, SRP9, SSH1, SSPN, SSUH2, ST3GAL1, ST3GAL5, ST6GALNAC5, ST8SIA6, STAB2, STAMBP, STARD13, STAT5A, STC1, STK10, STK17B,
STK31, STK32A, STK32B, STK4, STK40, STMP1, STOML1, STPG4, STT3B, STXBP6, SUCLG2, SUGCT, SULT1C3, SULT1C4, SUSD2, SVIL, SYN3, SYNC, SYNDIG1, SYNE1, SYNJ2, SYNM, SYNPO, SYNPO2, SYTL2,
TAB3, TAF8, TAGLN2, TANC1, TAPT1, TBC1D10B, TBC1D14, TBC1D2, TBC1D23, TBC1D4, TBC1D7, TBC1D8, TBCE, TBL1XR1, TBX18, TBX19, TBX3, TCEA1, TCF4, TCF7L2, TCIM, TEAD3, TENM2, TENM3, TENM4,
TENT5A, TENT5B, TEX48, TFAM, TFAP2C, TGFA, TGFBR2, TGM2, THAP2, THBS1, THRB, THSD4, TIAM1, TIAM2, TIMCC, TIMP2, TINAGL1, TJP1, TK2, TLE1, TLE4, TLR4, TM4SF1, TMC1, TMCC1,
TMCC2, TMCO4, TMEFF2, TMEM131L, TMEM135, TMEM14B, TMEM14C, TMEM14DP, TMEM14EP, TMEM158, TMEM167A, TMEM170B, TMEM174, TMEM212, TMEM217, TMEM217B, TMEM259, TMEM270, TMEM45B, TMEM52, TMEM52B, TMOD3, TMPRSS5, TMTC3, TMX3,
TNC, TNFAIP1, TNFAIP3, TNFRSF12A, TNFSF18, TNFSF4, TNFSF8, TNNI1, TNP1, TNR, TNRC6A, TNS3, TNS4, TOM1L2, TOMM40, TOR2A, TPCN2, TPM1, TPRG1, TPTE, TPTE2, TRAF4, TRAF6, TRAK1, TRAM1L1,
TRAM2, TRIB2, TRIM2, TRIM25, TRIM33, TRIM37, TRIM42, TRIM43, TRIM43B, TRIM45, TRIM49, TRIM49B, TRIM49C, TRIM49D1, TRIM49D2, TRIM51, TRIM51G, TRIM55, TRIM56, TRIM64, TRIM64B, TRIM64C, TRIM67, TRIM77, TRIM8,
TRIO, TRNP1, TSC22D2, TSEN15, TSPAN2, TSPAN8, TSPAN9, TTC32, TTC7A, TUBB6, TXK, TXN2, TXNRD1, TXNRD2, UACA, UAP1, UBE2E1, UBE2J2, UBE2QL1, UBP1, UBR4, UMODL1, UNC45B, UNC5C, UNC5CL,
UPK2, UPP1, UQCC1, UQCRH, UQCRHL, URB2, USP17L1, USP17L10, USP17L11, USP17L12, USP17L13, USP17L15, USP17L17, USP17L18, USP17L19, USP17L2, USP17L20, USP17L21, USP17L22, USP17L24, USP17L25, USP17L26, USP17L27, USP17L28, USP17L29,
USP17L3, USP17L30, USP17L4, USP17L5, USP17L6P, USP17L7, USP17L8, USP25, USP39, USP40, UTP15, UTRN, VAMP5, VANGL1, VAV2, VAV3, VCAM1, VCL, VGLL2, VGLL3, VGLL4, VIPR2, VIT, VMP1, VOPP1,
VPS25, VPS28, VPS4B, VPS53, VSIR, VSTM2L, VWA2, VWCE, VWF, VXN, WASF2, WDR11, WEE1, WFDC3, WFS1, WNT3, WNT5A, WSB1, WWC1, WWC2, WWP2, WWTR1, XAF1, XIRP2, XPA,
XRCC4, XXYLT1, YTHDF3, YWHAQ, ZBTB18, ZBTB20, ZBTB38, ZBTB5, ZBTB7C, ZCCHC14, ZCCHC2, ZFAND6, ZFP36L1, ZFP36L2, ZFP64, ZG16B, ZHX2, ZMIZ1, ZMIZ2, ZNF117, ZNF235, ZNF25, ZNF266, ZNF365, ZNF366,
ZNF438, ZNF462, ZNF469, ZNF488, ZNF490, ZNF507, ZNF516, ZNF561, ZNF562, ZNF582, ZNF595, ZNF608, ZNF648, ZNF703, ZNF708, ZNF716, ZNF718, ZNF726, ZNF728, ZNF732, ZNF839, ZNF90, ZP3, ZSCAN5A, ZSCAN5B,
ZSCAN5C, ZSCAN5DP, ZSWIM6, ZXDA, ZXDB, ZZZ3
